Gene set: mmu-miR-96-5p
Species: Mus musculus
Database: Enrichr library miRTarBase 2017
Set type: experimentally supported targets of a microRNA
Resource: http://mirtarbase.mbc.nctu.edu.tw/

Genes (18):
Fndc3b, Gabra1, Gstm5, Gca, Jkamp, Bicd1, Chst1, Sdc2, Akt1s1, Slc14a2, Zfp287, Ikzf1, Insig2, Ash1l, Phc3, Cpd, Clic5, Foxq1
